# RNA splicing, via transesterification reactions

Organism: Sus scrofa
Source: Gene Ontology annotations
Aspect: biological process
Evidence codes: IEA electronic annotation

Splicing of RNA via a series of two transesterification reactions.

Genes annotated directly: involved in, IEA (7):
- SNRNP40 (small nuclear ribonucleoprotein U5 subunit 40)
- SRSF10 (serine and arginine rich splicing factor 10)
- RBM17 (RNA binding motif protein 17)
- DBR1 (debranching RNA lariats 1)
- WDR83 (WD repeat domain 83)
- SLU7 (SLU7 homolog, splicing factor)
- SCAF11 (SR-related CTD associated factor 11)

Further genes annotated to more specific terms (213):
SF3B4, C9orf78, A0A287BM93, PAXBP1, STRAP, CACTIN, IK, SF3B1, SF3B6, DDX46, SART3, SNRPF, PSIP1, USP4, RBM8A, PPIE, A0A287B0N5, A0A8W4F6S3, XAB2, RBM44, HNRNPUL2, RBM3, KHDC4, SF3A1, A0A4X1VF91,
ZCRB1, SNRPA, DDX39A, A0A8W4FKH1, AQR, YTHDC1, RBM6, DNAJC17, RSRC1, SCNM1, WBP4, METTL16, UBL5, A0A8W4FHW6, GPKOW, MFAP1, PPIL1, CDC40, A0A8W4FBW1, CWC25, GCFC2, DHX38, LSM8, USP39, CENATAC,
DDX17, GEMIN7, SRSF12, GEMIN2, SNRPE, A0A287AJR4, SNRNP70, ESS2, TFIP11, PRPF40A, LUC7L3, CEP97, ISY1, K7GSY4, A0A286ZN63, BCLAF3, SNIP1, NHP2, RBMX, F1SA35, BUD13, SNRNP35, COIL, PRPF18, A0A8W4FLF1,
HNRNPUL1, CLNS1A, SF3A3, U2AF1, PRPF8, A0A287AVU1, CELF4, SFPQ, RBM20, CLASRP, NCBP2L, LOC100624586, PRPF39, PRPF40B, A0A287B004, Sus scrofa (pig) U2 spliceosomal RNA (multiple genes), A0A286ZN96, SNW1, CASC3, RNPS1, NCL, A0A287BAW7, SNRPA1, DAZAP1, DCPS,
LUC7L2, EFTUD2, A0A8W4FMA1, SYF2, QKI, A0A5G2QMF2, PRP4K, SF3B2, LOC100738508, PRPF19, SNRPD2, RBM14, YJU2B, PUF60, U2AF2, HTATSF1, DDX20, SETX, LSM6, ZMAT2, SART1, SF3B3, CWF19L2, METTL3, EIF4A3,
METTL14, PYGM, FRA10AC1, SDE2, SLIRP, GEMIN6, Sus scrofa (pig) U4 spliceosomal RNA (ENSSSCG00000044578.1, ENSSSCG00030019557.1, ENSSSCG00045021534.1, ENSSSCG00055015279.1), SNRNP200, NCBP1, A0A287B019, LOC100739490, ZNF830, PRPF3, DHX9, DHX16, A0A8W4FN52, SRPK2, PRPF4, A0A8W4FCQ0, TXNL4A, PRPF38B, CWC15, NOVA2, DDX5, SNRPD3,
NCBP2, CELF5, RSRP1, PHF5A, LSM7, SNRNP25, LSM4, TRA2A, HNRNPA3, Sus scrofa (pig) U1 spliceosomal RNA (multiple genes), RBM48, RNPC3, CWC22, RBM5, CELF6, U2AF1L4, SF3B5, A0A8W4FJN0, CDC5L, PRMT7, BCAS2, DDX41, LSM2, ILF3, GEMIN8,
SRPK1, HNRNPA1, DDX39B, LOC102165761, DDX23, GEMIN5, A0A287AZB7, A0A8W4FPE7, ZC3H14, SRRM2, PRPF6, SNRPN, PRPF31, CDK13, SRSF1, AAR2, DHX8, CWF19L1, LOC100620274, LUC7L, SFSWAP, GEMIN4, SRPK3, SF3A2, SMU1,
SNU13, CRNKL1, LSM3, SNRPG, SNRPC, RBMX2, YJU2, DDX42, LSM5, SNRPD1, ZRSR2, RBM41, DHX40

Identifier: GO:0000375
Parent terms: is a RNA splicing
Child terms with annotated genes: RNA splicing, via transesterification reactions with bulged adenosine as nucleophile (219)
